# Peptidase S9, prolyl oligopeptidase, catalytic domain

Organism: Homo sapiens
Source: Harmonizome dataset InterPro Predicted Protein Domain Annotations
Set type: protein domain
Association: protein-protein domain associations by sequence similarity to domain signatures
Measurement: association by computational motif search

Genes (9):
APEH, DPP10, DPP4, DPP6, DPP8, DPP9, FAP, PREP, PREPL

Link: https://www.ebi.ac.uk/interpro/entry/IPR001375
